# ZNF480 (zinc finger protein 480)

Organism: Homo sapiens
Source: ChEA3 tissue library, pancreas
Content: genes co-expressed with the factor in samples of this tissue

Co-expressed genes (300):
HTN3 CFAP54 SKINT1L USP8 POU5F2 MIPOL1 TMEM45A CYSLTR1 ZNF37A TMEM212 NEDD4 LCLAT1 LRRC74B SFT2D2 EFCAB6 GSG1 ORC4 ZNF766 USP33 FRK INSL6 RP11-226E21.4 MORC4 ATP9B SULT1B1
TPRXL REDIC1 RP1-76C18.1 HTN1 FAM241A UBN2 IQCF3 RPAP2 CNKSR3 RP11-484L7.2 ADAM32 ASB3 MTRNR2L10 FSIP2 ZNF429 EPB41L4A LDHAL6CP CCDC169 NOPCHAP1 CEP350 ZNF280D KPNA5 GYG2P1 SHPRH ZNF674
CCDC30 RP11-749H20.3 ZNF383 DDHD1 ASTN2 IRAK1BP1 ZC3H8 CHRM5 PDE6A ZNF37BP EFHC1 BLOC1S6 MDM4 CCDC144A FAM228B ZNF141 HLA-DQA1 ODF2L TIGD1 VPS13B ZNF814 AC073333.1 ZNF675 C4orf36 SFXN2
ZNF233 RP11-153M7.3 PEAK1 BCLAF3 INTU ZNF91 WDPCP KIF6 ZSCAN30 ZNF506 FBXO15 FCRL5 MYLK3 ZNF430 CCDC122 ZDHHC15 TBC1D8B ZNF660 GLB1L3 ASPA KIAA1328 AP002962.1 CHD9 DELEC1 SLFN12L
PATJ NCBP3 TECRL PUS7L EYS RP11-1023L17.1 PHIP ZNF382 ZNF891 ZNF471 GPR155 ZNF426 GPR137C PCDHGA8 THUMPD1 CDKL5 RUFY2 XPNPEP3 NUBPL OR4A14P ZNF493 NPAP1 ZNF527 RP11-646I6.3 ADAMTSL3
TMEM182 MTRNR2L12 ADGRD2 CRYBB2P1 METTL2B OR7D2 CEP95 NAV3 PACRGL CA5B OPHN1 XKR4 CENPC AGO3 NXNL2 RP11-504P24.3 RP11-526A4.1 ZNF101 TCEANC2 CORIN POTEC SETD2 HYKK SLC1A6 RP11-162G10.1
MTRNR2L8 LRTM3 COL28A1 SPTLC3 SAG EFCAB12 BMS1P1 ZNF490 SLC4A5 ZNF791 ZBTB8B DCDC1 FCAR REL EPPIN ZNF26 EFCAB5 CFAP69 CCL16 SLC35E3 MTRNR2L6 MTRFR RPS6KA5 RP11-551L14.4 HERC2P5
ZBTB37 PLCB1 XRCC2 RALGAPA1 RNF115 AC079753.4 PIBF1 RDH16 HERC2P8 GRAMD4P3 TPTE2P2 KMT2C OPRM1 DMD FER GABPB2 STRC TBC1D32 UGGT2 NFX1 ZNF708 RP11-307A17.2 ZNF605 GPATCH2L MTRNR2L1
CTC-281F24.3 ZNF225 ZNF793 MPV17L PPP5D1P CACNB4 CA5A PARP15 SCAPER FTO AKAP6 TMEM192 MACROD2 SPATA6L KCTD19 ABCC9 PRDM5 C3orf62 ARHGAP28 RP11-455G16.1 LRRC37A3 ACSM2B CLN5 ZC3H11D THAP6
SSBP2 CTB-134H23.3 OLA1P3 ZNF19 AP4S1 ZNF665 GNRHR2 TAF8 MAGI2 SEPTIN7P2 TUT4 FAM221A TPM3P9 NIBAN3 DEPDC5 GPALPP1 CYP46A1 CC2D2A FAM186A GOLGA2P5 BAZ2B AP000769.1 LHFPL5 AK9 RP11-157L3.11
FBXL20 ZNF611 HTRA4 KCNG4 REV3L TBCK FMO5 SIGLEC10 KCNV1 AHI1 ZNF713 CTCFL CCDC90B ZNF70 FAM227A PGBD2 DRAXIN CHD7 ATP6V0A2 ZNF8 RP11-111M22.2 ATXN3 BRD10 SPEF2 SECISBP2
MAB21L3 CFAP74 ZNF765 SAMD15 ZNF638 DPY19L2P2 RP11-286N22.8 INO80D ZNF799 SLC2A11 RBM28 ASB4 RP1L1 PTCHD1 HELB ZNF782 LRRC57 EVI5 BDP1 ZNF774 IDO2 HTR3B ANKRD36BP2 ELF2 AC073065.3
